Transcription factor: GMEB1 (glucocorticoid modulatory element binding protein 1)
Species: Homo sapiens
Database: ChEA3 tissue library, upper GI
Content: genes co-expressed with the factor in samples of this tissue

Co-expressed genes (300):
TLX3, RP11-231N9.1, RP3-384D21.2, GAL3ST3, RND2, CKS1BP7, DLX2, ASCL1, MYEF2, SV2B, MAGI2, PHF21B, CTRL, AC005014.5, RP11-715J22.1, PCDHGA6, HMGB1P31, RP11-5P22.1, CHRNA5, RP11-44N17.2, FOXI3, RP11-530A18.1, BRDT, TBC1D7, FAXC,
TRAPPC14, RPL21P47, CELF3, AKR1B1P7, RP11-351O1.3, TCERG1L, CALM1P1, OR5BE1P, PIP5K1P1, CXorf65, HNRNPA1P72, SUMO2P16, RP11-509M23.1, NCAPGP1, RP1-206D15.5, RPS7P13, FBP1, SUGT1P2, DAP3P1, KCNH1, RP11-15B17.2, RPS15AP5, VSTM2L, DIXDC1, CSNK1A1L,
RP11-568J23.1, SLC30A10, CDH9, RP11-1212A22.7, NONOP2, HDAC9, RASGRP4, TDRKH, RP11-1074O12.1, OBSCN-AS1, ENSAP2, PCDHA14, RP11-339B9.1, PPID, SH2D3C, NXNL1, TPPP, RPL5P7, RP4-566D2.1, DIRAS2, RP11-289K10.1, DBT, ATP11A, MTND1P15, ZSCAN9,
HOXB3, MTRF1LP1, FBXO22, RP11-348H3.2, RP11-366M4.17, TTYH1, CHCHD2P3, TUBBP9, RPL30P2, RLIMP1, LPXN, HMGB1P28, RP11-428G5.7, ARSD, RYBP, RP11-229P13.27, ZKSCAN3, PSIP1, SEC31B, MS4A2, BRCC3, RP1-140K8.2, RP11-341N2.5, PKIA, ST3GAL6,
ZNRF2P2, ZFP82, AC156455.2, CTD-2331H12.8, FHIT, ZFP1, ZNF704, ZNF833P, SIAH1, HERC2P5, CCDC82, SCX, XKR7, AC010733.5, RNF34, HERC2P8, PPP3CA, RP3-514P16.1, RP11-382A20.3, SGCG, DLX1, RPS23P2, MC2R, SYT1, RAB3C,
DYNC1I2, RP1-22N22.1, TUBB2A, PTH2R, C2orf80, C14orf132, MACIR, PLA2G2D, AC111200.2, SPRYD7, OLFML1, DNAJB1P1, GGNBP1, ELAVL3, RP11-567O18.1, ERLEC1, THAP5P1, FMN2, LRRC9, PPP1R3E, ALK, ZNF568, GRIK2, RBM39, CXXC4,
CACHD1, NPM2, CCDC171, RP11-74E24.2, CICP27, HYI, ELAC1, AP1M1, ZNF716, BLMH, PARP11, CTB-50L17.14, SYNC, MKNK1, MORN4, OLA1P2, SVOP, RPL10L, CLEC2B, DDX50P1, RPL21P18, KCNA5, AGBL4, DZANK1, RPA2,
PTCHD4, ACVR2B, SGK2, SPAG8, NAP1L1P1, TRAF5, GATD1, H3C6, TUSC1, RP11-475E11.9, MMACHC, CEP78, TUBA1A, MLYCD, HAGHL, MED14, ATAD5, ULK2, TUB, TMEM178B, TRMT9B, HAND2, RPL23AP93, GPR82, LUC7L3,
CELF5, CDH6, ADCY1, NOL4, OLA1P3, TRIM26BP, TYR, ARV1, PIRT, BSDC1, ZNF519, RP11-841C19.1, GOLGA8IP, APLP1, RNF207, RP11-457M11.6, MTND2P32, RP11-6B6.3, AK5, KMT5C, HMX2, PNKD, CFC1B, RP11-1415C14.3, TRIM36,
FGF13, LRRN3, DPYSL2, RP11-345J4.3, AP1S2, RPS17P2, ZNF529, LINC02898, DNAAF10, RNF157, GRIA2, BMS1P13, HCN3, SLC11A1, PTN, MOSPD2, FBLN7, C2CD4A, KIF21A, RP11-415K20.1, ARL10, NEIL2, SCAMP5, TRAPPC4, ORC2,
RPLP2, MEFV, SHCBP1L, RFNG, BCL2, RMI1, CEP89, RP11-1029F8.1, PACSIN1, AP3B2, ZNF594, SGIP1, CADM1, TECRL, EEF1AKMT3, FMO3, RAB6B, CDH19, SPIDR, FBXW10, RP11-124G5.1, RP11-686D22.7, RPL21P112, ZNF579, MEIS1,
PCDHB18P, TLCD2, RIMS3, SIGLEC11, FUNDC2, VPS37A, PRR36, PJVK, DNAJC24, MAMSTR, EMC3-AS1, GIPR, TMEM179B, SPATA2P1, NPPA, PTPN4, RPL7AP66, ALOX15, HDAC8, TAMALIN, EIF1B, PIANP, BMERB1, CCT4P2, CCDC198
